# Rragd

Organism: Mus musculus
Source: miEAA, miRTarBase mature

microRNAs (17):
mmu-miR-1195, mmu-miR-683, mmu-miR-221-3p, mmu-miR-665-3p, mmu-miR-290a-5p, mmu-miR-292a-5p, mmu-miR-222-3p, mmu-miR-26a-5p, mmu-miR-3087-3p, mmu-miR-3098-3p, mmu-miR-376c-3p, mmu-miR-1928, mmu-miR-301b-3p, mmu-miR-3471, mmu-miR-3089-5p, mmu-miR-804, mmu-miR-484
